Organism: Bos taurus
Source: Gene Ontology annotations
Aspect: cellular component
Evidence codes: IEA electronic annotation; ISS sequence or structural similarity

Genes annotated directly (3):
- KCNQ5 (potassium voltage-gated channel subfamily Q member 5): part of, IEA
- CLTB: part of, ISS
- CLTA: part of, IEA

Further genes annotated to more specific terms (39):
SGIP1, ARCN1, VPS33A, AP2A2, AP1M2, CLINT1, EPS15, AP1G2, AP3M2, AP2M1, FCHO2, AP3B1, AP3M1, ARRB1, FCHO1, AP1S1, CLTC, AP1G1, SYNRG, AP2S1, EPN1, PICALM, AP1M1, VPS41, TBC1D5,
EPS15L1, AP1S2, AP1S3, SLC18A3, NECAP1, STON1, AP4M1, STON2, AP1B1, AP4B1, NECAP2, ENTHD1, CLBA1, AP2B1

GO term: clathrin coat
A membrane coat found on coated pits and some coated vesicles; consists of polymerized clathrin triskelions, each comprising three clathrin heavy chains and three clathrin light chains, linked to the membrane via one of the AP adaptor complexes.
Identifier: GO:0030118
Synonyms: clathrin cage
Parent terms: is a membrane coat
Child terms with annotated genes: clathrin vesicle coat (25); clathrin adaptor complex (27); clathrin coat of coated pit (14); clathrin complex (5)
